# SNHG14 (small nucleolar RNA host gene 14)

Organism: Homo sapiens
Source: LncTarD

Positively regulated targets (15):
- ANXA2 (annexin A2): Pancreatic cancer, ceRNA(miR-613), cell proliferation(+);cell growth(+);cell invasion(+);apoptosis process(-); PMID 31513352
- CCN5 (cellular communication network factor 5): Osteoporosis, ceRNA(miR-185-5p), cell differentiation(+); PMID 33928771
- DGCR8 (DGCR8 microprocessor complex subunit): Ovarian cancer, cell migration(+);cell invasion(+); PMID 31841176
- DHX33 (DEAH-box helicase 33): Ovarian cancer, ceRNA(miR-125a-5p), cell proliferation(+);cell cycle(+); PMID 31081075
- EZH2 (enhancer of zeste 2 polycomb repressive complex 2 subunit): Pancreatic ductal adenocarcinoma, transcriptional regulation, cell proliferation(+);cell invasion(+);colony formation(+);epithelial to mesenchymal transition(+); PMID 31929143
- FBXO22 (F-box protein 22): Osteosarcoma, ceRNA(miR-433-3p), cancer progression(+); PMID 31948764
- HMGB1 (high mobility group box 1): Non-small cell lung cancer, ceRNA(miR-34a), cell proliferation(+);apoptosis process(-);cell migration(+);chemoresistance(-); PMID 31252267
- KLF7 (KLF transcription factor 7): Breast cancer, ceRNA(miR-543), cell proliferation(+);cell migration(+);cell invasion(+);apoptosis process(-); PMID 34783894
- KRAS (KRas proto-oncogene, GTPase): Colorectal cancer, ceRNA(miR-944), cell proliferation(+);cell migration(+);cell invasion(+);apoptosis process(-);PI3K/AKT signaling pathway(+); PMID 31799655
- PABPC1 (poly(A) binding protein cytoplasmic 1): Breast cancer, histone modification, chemoresistance(+);tumorigenesis(+); PMID 30063126
- SKIL (SKI like proto-oncogene): Colorectal cancer, ceRNA(miR-32-5p), tumorigenesis(+);cell metastasis(+);cell proliferation(+);epithelial to mesenchymal transition(+); PMID 31471872
- STAT3 (signal transducer and activator of transcription 3): Retinoblastoma, ceRNA(miR-124), cell proliferation(+);cell migration(+);cell invasion(+);apoptosis process(-);tumor growth(+);cancer progression(+); PMID 32236565
- VAMP2 (vesicle associated membrane protein 2): Urinary bladder cancer, ceRNA(miR-150-5p), cell proliferation(+);cell cycle(+); PMID 30779068
- YWHAZ (tyrosine 3-monooxygenase/tryptophan 5-monooxygenase activation protein zeta): Cervical cancer, ceRNA(miR-206), cell proliferation(+);cell migration(+);cell invasion(+);apoptosis process(-); PMID 30611620
- ZEB1 (zinc finger E-box binding homeobox 1): Diffuse large b-cell lymphoma, ceRNA(miR-5590-3p), cell proliferation(+);cell migration(+);epithelial to mesenchymal transition(+);immune evasion(+); PMID 31570691

Negatively regulated targets (5):
- EPHA7 (EPH receptor A7): Colorectal cancer, ceRNA(miR-186-5p);transcriptional regulation;methylation, cell migration(+);cell growth(+); PMID 31273190
- miR-101: Pancreatic cancer, sponge, cell proliferation(+);cell migration(+)cell invasion(+);chemoresistance(+);apoptosis process(-); PMID 30737032
- miR-152-3p: Diffuse large b-cell lymphoma, sponge, apoptosis process(-);cell proliferation(+); PMID 33682607
- miR-613: Lung adenocarcinoma, sponge, cell proliferation(+);cell invasion(+); PMID 31858549
- MIR340 (microRNA 340): Non-small cell lung cancer, sponge, cell proliferation(+);cell cycle(+);apoptosis process(+); PMID 30254102
